# HOXA3

Organism: Homo sapiens
Source: miEAA, NPInter mature

microRNAs (143):
hsa-miR-105-3p, hsa-miR-106a-3p, hsa-miR-106b-3p, hsa-miR-10a-3p, hsa-miR-1193, hsa-miR-122-3p, hsa-miR-1225-3p, hsa-miR-1226-3p, hsa-miR-1229-3p, hsa-miR-1237-3p, hsa-miR-1252-5p, hsa-miR-126-3p, hsa-miR-1261, hsa-miR-1305, hsa-miR-130a-3p, hsa-miR-130b-3p, hsa-miR-1323, hsa-miR-138-2-3p, hsa-miR-140-3p, hsa-miR-148a-3p, hsa-miR-148b-3p, hsa-miR-152-3p, hsa-miR-1539, hsa-miR-155-3p, hsa-miR-17-3p,
hsa-miR-184, hsa-miR-186-3p, hsa-miR-191-3p, hsa-miR-19a-3p, hsa-miR-19b-1-5p, hsa-miR-202-3p, hsa-miR-20a-3p, hsa-miR-20b-3p, hsa-miR-2110, hsa-miR-2117, hsa-miR-23a-3p, hsa-miR-23b-3p, hsa-miR-23c, hsa-miR-25-3p, hsa-miR-26a-2-3p, hsa-miR-300, hsa-miR-301a-3p, hsa-miR-301b-3p, hsa-miR-302a-3p, hsa-miR-302b-3p, hsa-miR-302c-3p, hsa-miR-302d-3p, hsa-miR-302e, hsa-miR-3065-3p, hsa-miR-3143,
hsa-miR-3150a-3p, hsa-miR-3163, hsa-miR-3180-3p, hsa-miR-3196, hsa-miR-32-3p, hsa-miR-323b-3p, hsa-miR-329-3p, hsa-miR-330-3p, hsa-miR-338-3p, hsa-miR-340-3p, hsa-miR-362-3p, hsa-miR-3666, hsa-miR-372-3p, hsa-miR-373-3p, hsa-miR-374a-3p, hsa-miR-376a-5p, hsa-miR-410-3p, hsa-miR-4263, hsa-miR-4272, hsa-miR-4275, hsa-miR-4282, hsa-miR-4295, hsa-miR-4301, hsa-miR-432-3p, hsa-miR-4323,
hsa-miR-4327, hsa-miR-450b-3p, hsa-miR-454-3p, hsa-miR-491-3p, hsa-miR-499a-3p, hsa-miR-500b-5p, hsa-miR-502-3p, hsa-miR-505-3p, hsa-miR-513a-3p, hsa-miR-518a-3p, hsa-miR-518b, hsa-miR-518c-3p, hsa-miR-518d-3p, hsa-miR-518f-3p, hsa-miR-519a-3p, hsa-miR-519b-3p, hsa-miR-519c-3p, hsa-miR-519d-3p, hsa-miR-520a-3p, hsa-miR-520b-3p, hsa-miR-520c-3p, hsa-miR-520d-3p, hsa-miR-520e-3p, hsa-miR-526b-3p, hsa-miR-527,
hsa-miR-542-3p, hsa-miR-548a-3p, hsa-miR-548a-5p, hsa-miR-548b-3p, hsa-miR-548c-3p, hsa-miR-548d-3p, hsa-miR-548e-3p, hsa-miR-548f-3p, hsa-miR-548h-5p, hsa-miR-548i, hsa-miR-548j-5p, hsa-miR-548n, hsa-miR-548o-3p, hsa-miR-548p, hsa-miR-548t-5p, hsa-miR-548u, hsa-miR-548w, hsa-miR-548x-3p, hsa-miR-559, hsa-miR-562, hsa-miR-570-3p, hsa-miR-576-3p, hsa-miR-577, hsa-miR-589-3p, hsa-miR-607,
hsa-miR-614, hsa-miR-625-3p, hsa-miR-634, hsa-miR-636, hsa-miR-656-3p, hsa-miR-668-3p, hsa-miR-7-1-3p, hsa-miR-7-2-3p, hsa-miR-744-3p, hsa-miR-887-3p, hsa-miR-889-3p, hsa-miR-890, hsa-miR-9-3p, hsa-miR-92a-2-5p, hsa-miR-93-3p, hsa-miR-942-5p, hsa-miR-943, hsa-miR-944
